GO term: nucleotide binding
Species: Homo sapiens
Database: Gene Ontology annotations
Description: Binding to a nucleotide, any compound consisting of a nucleoside that is esterified with (ortho)phosphate or an oligophosphate at any hydroxyl group on the ribose or deoxyribose.
Identifier: GO:0000166
Parent terms: is a nucleoside phosphate binding; is a heterocyclic compound binding
Child terms with annotated genes: methyl-CpG binding (24); methyl-CpNpG binding (1); purine nucleotide binding (1631); pyrimidine nucleotide binding (5); cyclic nucleotide binding (31); ribonucleotide binding (1546); flavin adenine dinucleotide binding (86)
Aspect: molecular function
Further genes annotated only to more specific terms: 1644
Evidence codes: IBA biological aspect of ancestor; IDA direct assay; IEA electronic annotation; IMP mutant phenotype; ISS sequence or structural similarity; NAS non-traceable author statement; TAS traceable author statement

Genes annotated directly (17):
- IMPDH2 (inosine monophosphate dehydrogenase 2): enables, IDA PMID:14766016; IEA
- APLF (aprataxin and PNKP like factor): enables, IDA PMID:18172500
- DHRS3 (dehydrogenase/reductase 3): enables, TAS PMID:9705317
- ORC4 (origin recognition complex subunit 4): enables, IDA PMID:9353276
- POLA1 (DNA polymerase alpha 1, catalytic subunit): enables, IDA PMID:3139084; IEA
- LTB4R (leukotriene B4 receptor): enables, TAS PMID:8702478
- CDC6 (cell division cycle 6): enables, TAS PMID:8990175
- NOX4 (NADPH oxidase 4): enables, TAS PMID:10869423
- NUBP1 (NUBP iron-sulfur cluster assembly factor 1, cytosolic): enables, TAS PMID:7926816
- APAF1 (apoptotic peptidase activating factor 1): enables, TAS PMID:10383829
- ORC5 (origin recognition complex subunit 5): enables, TAS PMID:9765232
- ABO (ABO, alpha 1-3-N-acetylgalactosaminyltransferase and alpha 1-3-galactosyltransferase): enables, IMP PMID:12198488
- TINAG (tubulointerstitial nephritis antigen): enables, TAS PMID:10652240
- ABCA2 (ATP binding cassette subfamily A member 2): enables, NAS PMID:12363033
- CHD1L (chromodomain helicase DNA binding protein 1 like): enables, IDA PMID:19661379; IBA
- NUBP2 (NUBP iron-sulfur cluster assembly factor 2, cytosolic): enables, TAS PMID:10486206
- CHFR (checkpoint with forkhead and ring finger domains): enables, IDA PMID:18172500

Genes annotated directly: enables, IEA (98):
ATP10B, QARS1, IARS2, POLE, ATP8B1, IARS1, NT5C1A, RARS2, ATP2B4, CARS2, ATP2C1, ATP8A1, MRPL39, ATP11B, GARS1, AARS1, ATP7B, ATP13A1, DALRD3, RAD51, LARS2, YARS1, EPRS1, RMI1, NT5E,
ATP13A3, ATP1A1, DMC1, ATP2A1, ATP2B1, DARS1, DARS2, FARSB, ATP2B2, ATP8B3, AARS2, ATP8B4, POLD1, ATP8A2, ATP1A4, FARS2, DHDH, ATP11C, FARSA, MARS1, ATP7A, WRN, LARS1, REV3L, NARS2,
ADSS1, ATP2A3, ATP10D, ATP9A, SARS1, ATP10A, ATP8B2, VARS2, ADSS2, TARS1, TARS3, CARS1, SARS2, NT5C1B, TARS2, ATP13A4, ATP9B, IMPDH1, VARS1, MARS2, PARS2, AARSD1, ATP1A3, BLVRA, ATP2C2,
ATP13A5, ATP1A2, A0AB56IDB0, ATP13A2, ATP11A, P2RX1, WARS2, POLR2D, GFOD2, NARS1, GFOD1, ATP4A, ATP12A, BLM, YARS2, EARS2, RARS1, CRCP, EXOSC10, ATP2A2, KARS1, ATP2B3, WARS1

Shown not to apply (2):
- PXK (PX domain containing serine/threonine kinase like): enables, NAS PMID:16142408
- TRIB2 (tribbles pseudokinase 2): enables, ISS
